Disease: autosomal dominant intellectual developmental disorder 43
Species: Homo sapiens
Database: Alliance of Genome Resources disease annotations
Description: An autosomal dominant intellectual developmental disorder characterized by delayed psychomotor development with impaired intellectual development and poor speech, hypotonia, and nonspecific dysmorphic features that has material basis in an autosomal dominant mutation of the HIVEP2 gene on chromosome 6q24.2.
Identifier: DOID:0070073
Synonyms: autosomal dominant mental retardation 43; autosomal dominant non-syndromic intellectual disability 43; intellectual disability, autosomal dominant 43; MRD43
Parent terms: is a autosomal dominant intellectual developmental disorder
Evidence codes: IAGP association of genotype and phenotype

Associated genes (1):
- HIVEP2 (HIVEP zinc finger 2): implicated, IAGP
